Organism: Homo sapiens
Source: Enrichr library Rummagene kinases
Set type: gene sets mined from supplementary tables of open-access papers
Resource: https://rummagene.com/

Genes (15):
C4B, PLAC8, NUCLEOLIN, C4A, C5, C3, SUPT20H, C4B_2, TBL1XR1, C7, POLR3H, C2, C9, BBS9, C6

Gene list: PMC8683436-41467 2021 27607 MOESM4 ESM.xlsx-S6e-Fig S6e Cluster Abundance In MNB Panel Of CD45 Cells DYRK1A
Study: PMC8683436
